Organism: Macaca mulatta
Source: Gene Ontology annotations
Aspect: biological process
Evidence codes: IBA biological aspect of ancestor; IEA electronic annotation

Genes annotated directly (1):
- ZC3H12A (zinc finger CCCH-type containing 12A): involved in, IEA

Genes annotated directly: involved in, IBA (5):
A0A5F7ZYP2, CD300LB, CD300LD, CD300LF, TMIGD3

Further genes annotated to more specific terms (227):
A0A1D5QFT2, A0A1D5RJZ6, A0A5F7ZLK6, AKT1, ALPK1, AP3B1, BAG6, BCAR1, BCL10, BCL2, BECN1, BLK, BLNK, BMX, BTK, BTN1A1, BTN3A3, BTNL8, C3, C3AR1, C5AR1, C5AR2, CCDC92, CD14, CD19,
CD247, CD274, CD276, CD28, CD38, CD3D, CD3E, CD3G, CD4, CD79A, CD79B, CD8A, CGAS, CHUK, CLEC2A, CLEC2B, CLEC2D, CLEC4E, CLEC6A, CLEC7A, CLPB, CMKLR1, CMTM7, CR1, CR2,
CREBBP, CTLA4, DDX3X, DDX41, DENND1B, DHX58, ECSIT, EIF2B1, EIF2B2, EIF2B3, EIF2B4, EIF2B5, EP300, ERMAP, F6S178, FCER2, FCHO1, FFAR2, FGR, FPR1, FPR2, FPR3, FYB1, FYB2, FYN,
GATA3, GPLD1, GPR33, GRB2, HAVCR2, HCK, HHLA2, ICOSLG, IFNG, IKBKB, INAVA, IPO5, IRAK1, IRAK2, IRAK4, IRF1, IRF2, IRF3, IRF5, IRF7, ITK, KHDRBS1, KLHL6, KLRC1, KLRC2,
KLRD1, LACC1, LAT, LAT2, LAX1, LBP, LCK, LCP2, LIME1, LOC106996466, LOC697527, LOC712405, LOC723030, LRRC19, LY96, LYN, MALT1, MAP3K7, MAPKAPK2, MAPKAPK3, MAVS, MBL2, MOG, MS4A1, MYD88,
MYO1G, NCKAP1L, NCR3, NFAM1, NFATC2, NFKB1, NFKBIA, NLRP1, NLRP3, NLRP6, NMI, NOD1, NOD2, NOS2, NR1H4, NR4A3, NXPE3, OAS1, OAS3, OTULIN, PAK1, PAK2, PAK3, PDE4B, PDE4D,
PDGFRA, PHB1, PHB2, PIK3AP1, PLCG1, PLCG2, PLEKHA1, PRAM1, PRKCB, PRKCE, PRKD2, PTPN22, PTPRC, PYCARD, RAB11FIP2, RBCK1, RC3H1, RC3H2, RELA, RFTN1, RGCC, RIGI, RIPK2, RNF135, RNF144A,
RNF31, RNF34, RPS6KA3, SCIMP, SH2B2, SIVA1, SKAP1, SLC39A6, SOS1, SPPL3, SRC, STING1, SYK, TBK1, TEC, THEMIS, THEMIS2, THY1, TICAM1, TICAM2, TIFA, TIFAB, TIRAP, TLR1, TLR10,
TLR2, TLR3, TLR4, TLR5, TLR6, TLR7, TLR8, TLR9, TNFRSF21, TNIP2, TNIP3, TRAF3, TRAF3IP3, TRAF6, TRIL, TYROBP, UBE2N, UNC93B1, VAV1, VAV2, VAV3, VTCN1, WNK1, XIAP, YES1,
YWHAE, ZAP70

GO term: immune response-activating signaling pathway
The series of molecular signals generated by a ligand binding to its receptor that lead to the activation or perpetuation of an immune response.
Identifier: GO:0002757
Synonyms: immune response-activating signal transduction
Parent terms: is a activation of immune response; is a immune response-regulating signaling pathway
Child terms with annotated genes: immune response-activating cell surface receptor signaling pathway (172); innate immune response-activating signaling pathway (108)
